Organism: Homo sapiens
Source: DisGeNET, all sources
Class: Finding

Score 0.1 to 0.3 (14):
- F12 (coagulation factor XII)
- GRK6 (G protein-coupled receptor kinase 6)
- KCNMA1 (potassium calcium-activated channel subfamily M alpha 1)
- KMT2B (lysine methyltransferase 2B)
- UGT1A10 (UDP glucuronosyltransferase family 1 member A10)
- UGT1A8 (UDP glucuronosyltransferase family 1 member A8)
- UGT1A7 (UDP glucuronosyltransferase family 1 member A7)
- UGT1A6 (UDP glucuronosyltransferase family 1 member A6)
- UGT1A5 (UDP glucuronosyltransferase family 1 member A5)
- UGT1A9 (UDP glucuronosyltransferase family 1 member A9)
- UGT1A4 (UDP glucuronosyltransferase family 1 member A4)
- UGT1A1 (UDP glucuronosyltransferase family 1 member A1)
- UGT1A3 (UDP glucuronosyltransferase family 1 member A3)
- KCNMA1-AS1 (KCNMA1 antisense RNA 1)

Disease: Increased bilirubin level (finding)
UMLS: C0311468
